Organism: Homo sapiens
Source: DISEASES (Jensen lab), knowledge channel; confidence from 1 to 5

Genes annotated directly: confidence 4, UniProtKB-KW (22):
ALG2, VAMP1, LRP4, PDXK, SNAP25, SLC25A1, CADM3, SYT2, ALG14, COL13A1, ITPR3, JAG1, FBLN5, POLR3B, MYO9A, CFAP276, PMP2, SLC18A3, DPAGT1, SLC5A7, PREPL, GBF1

Genes annotated directly: confidence 5, MedlinePlus | confidence 4, UniProtKB-KW (66):
INF2, CHRNA1, DOK7, SBF1, PRPS1, FGD4, HARS1, PRX, RAPSN, SPG11, MORC2, GJB1, RAB7A, LITAF, TRPV4, GDAP1, HK1, GNB4, GFPT1, HSPB8, MME, SBF2, YARS1, AGRN, MFN2,
AARS1, CHRNE, DHTKD1, PMP22, KIF1B, MARS1, GARS1, COX6A1, CHRNB1, SLC12A6, LMNA, MUSK, NAGLU, COLQ, NEFL, LRSAM1, TRIM2, NEFH, PLEKHG5, KARS1, ATP1A1, CHAT, FIG4, NDRG1, SURF1,
CHRND, SCN4A, PDK3, IGHMBP2, VCP, MPV17, EGR2, SLC25A46, DNM2, AIFM1, HSPB1, MED25, BAG3, MTMR2, DYNC1H1, SH3TC2

Genes annotated directly: confidence 5, MedlinePlus (26):
ABHD12, ARHGEF10, ATP2A1, ATP7A, BSCL2, CNTNAP1, COA7, DCTN1, DCTN2, DNAJB2, DNMT1, DRP2, HINT1, HSPB3, JPH1, KIF5A, MCM3AP, MT-ATP6, PLEC, PTRH2, SCO2, SETX, SGPL1, SIGMAR1, SPTLC1,
WARS1

Further genes annotated to more specific terms (221):
MMP14 TARDBP TTN NEK1 DNAJB6 MSTN MYOT STAC3 SELENON CNBP MT-TK TPM2 SACS SGCG COQ8B BET1 APC SLC52A2 PFKM TBK1 MTM1 SLC52A3 FBXL4 RNASEH1 SPEG
TRIM32 CHCHD10 FHL1 DES OTULIN BIN1 COQ6 TRIP4 ANO5 POLG MT-TS2 CFL2 GLRB COL6A1 GOSR2 SCN5A MT-TS1 POMGNT2 B3GALNT2 SNUPN ACAD9 SMCHD1 ANKH FBXO38 TRAPPC11
SLC25A4 EMD RRM1 FUS ZFPM2 B4GAT1 MYBPC1 DMPK CHMP2B TK2 ADRB2 COQ8A VHL ACADVL CHRNG COMT LMOD3 HCN4 SLC6A5 SYNE2 SGCD HTR2A COQ7 OPA1 LARGE1
COL6A2 ALS2 TMEM106B MYPN MATR3-2 SGCB FKRP MYH3 SUCLA2 ASAH1 POMT1 POMK ANG TPM3 SPG7 UBQLN4 CLCN1 INPP5K SLC22A5 TNPO3 GGPS1 LIMS2 POPDC1 OPTN PABPN1
UNC45B JAG2 MT-TH TNNT3 HNRNPA2B1 HNRNPDL POLG2 GJA1 GIPC1 SGCA COL6A3 UBA1 SOD1 SLC6A4 MT-ND5 LRP2 MT-ND6 MCCC1 MT-TP ABHD5 COQ4 ITGA7 COQ2 KBTBD13 DPM3
PYROXD1 COQ9 ELP3 ANXA11 AR SYNE1 TMEM43 CYLD DGUOK POPDC3 TCAP FKTN LDB3 CCDC78 MECP2 CHKB TYMP TUBA4A RXYLT1 DPM2 HNRNPA1 MT-TI NEB ACTA1 TNNI2
RYR1 TOP3A MYL2 PFN1 C9orf72 DAO TAAR1 CCNF DNA2 SVIL GATA4 FBN2 GLRA1 FLNC MYH6 MGME1 ERBB4 SQSTM1 DAG1 SLC29A3 COL12A1 UBQLN2 SMN2 MT-TF BICD2
MYH7 DYSF GMPPB POMGNT1 CTNNB1 TWNK POGLUT1 FGGY MT-ND1 PRPH CRYAB MT-ND4 ATXN2 DUX4 TRPM7 TNNT1 CRPPA MT-TT HMGCR PDSS1 MT-TV REEP1 AFG3L2 ODAM TIA1
CACNA1S CAPN3 KLHL41 MCCC2 SIL1 SMN1 MT-TL1 VAPB RRM2B LAMA2 SLC16A2 KY CAV3 MATR3 DPM1 TOR1AIP1 POMT2 PDSS2 KLHL40 GNE LRP12

Term: neuromuscular disease
A neuropathy that affect the nerves that control the voluntary muscles.
Identifier: DOID:440
Synonyms: neuromuscular diseases; NEUROMUSCULAR DISORDER
Parent terms: is a musculoskeletal system disease; is a neuropathy
Child terms with annotated genes: muscular disease (195); Charcot-Marie-Tooth disease (88); motor neuron disease (59); neuromuscular junction disease (26)
